Organism: Bos taurus
Source: Gene Ontology annotations
Aspect: molecular function
Evidence codes: IBA biological aspect of ancestor

Genes annotated directly (1):
- NUDT22: enables, IBA

GO term: GDP-mannose hydrolase activity
Catalysis of the reaction: GDP-mannose + H2O = GMP + mannose-1-phosphate.
Identifier: GO:0052751
Parent terms: is a pyrophosphatase activity
